microRNA set: Ctf18 RFC-like complex
Species: Homo sapiens
Database: miEAA, miRPathDB GO Cellular component mature

microRNAs (1):
- hsa-miR-193b-3p
